# ZNF506 (zinc finger protein 506)

Organism: Homo sapiens
Source: ChEA3 tissue library, skin
Content: genes co-expressed with the factor in samples of this tissue

Co-expressed genes (300):
ZNF26, SSTR2, ZNF891, RPS6KA5, CHST12, SLC35E3, KLRD1, ZBTB8B, HNRNPA1P54, MCF2L2, TOGARAM2, KCNB1, CCDC30, CDKL5, HELB, ACOT11, OLA1P3, ZNF519, SAG, RP11-307A17.2, NIBAN3, C12orf76, PCDHA4, MPV17L, CA5A,
GALR1, ZBTB25, SPATA6L, ZNF844, CYP3A5, MGAT4C, CNKSR3, TCAF2, PARP15, FGF13, RNF125, SCAND2P, C4BPB, ZNF383, KIAA1328, USP8, EYS, DMAC2L, AGO3, ZNF471, PGM5P2, C5AR2, MBD5, L2HGDH, AP4S1,
FAM228B, ZNF445, ZNF431, HLA-DQA1, NOPCHAP1, CFLAR, OPHN1, ASB3, LRRC74B, INO80C, GTF2IRD2, SLC60A2, CTD-2554C21.2, HCAR1, CLN5, ZNF793, CTCFL, SPN, KLHL33, TTC7B, KIR3DX1, FAM221A, MDM4, SHISA9, ADAMTSL3,
ZNF713, ZNF37BP, MTRFR, ZNF774, RPAP2, EFCAB12, ACSM2A, ZNF280D, NPFFR1, CEP43, NUGGC, TPH2, STARD9, TMC2, KYNU, ZC3H11D, SMAD2, ORC4, TEX9, CCDC125, EFHC1, CFAP92, ZNF8, CCDC122, WDPCP,
MTO1, ZNF101, MPLKIP, CCDC90B, ZNF382, C2orf92, PKD1L2, C2orf81, FAM241A, HINFP, CFAP69, RP11-153M7.3, ODF2L, AP3B2, PIAS2, SLC25A16, INTU, RP11-455G16.1, DDHD1, RP11-286N22.8, ATP6V0A2, ACBD7, C4orf36, N4BP2L2, ZC3H8,
ATXN3, ZNF556, MAPKAPK5, ABCC9, WTIP, FAM227A, ZNF562, XKR4, HLA-L, ZNF397, LINC02898, VPS13B, POU5F2, HERC2P8, IGSF6, CYSLTR1, EML6, LRCH3, ATP10B, KCNMB1, TSLIG3C, SERPINA10, ZNF527, HERC2P5, GADL1,
SLC14A2, LRRC57, PDE6A, SLC2A5, TRIM73, ZNF70, MYLK3, ZDHHC15, YAF2, ZNF37A, CHRNA7, SLC9A4, AC073065.3, SLC35A3, ACSM2B, FAM47E, ATP9B, ZNF670-ZNF695, SFT2D2, PPP5D1P, ZNF587, EFCAB3, OPRD1, SCART1, LY9,
ZNF554, WDR31, LHFPL5, ZC3H12D, FTO, SLC27A5, REL, FRK, BAZ2B, GPALPP1, ABHD18, GSG1, KIAA2012, SLFN12L, F2RL3, RP11-169L17.3, FCAR, POLR1HASP, ANKLE1, TNRC6B, KLHL6, ZNF766, NEK5, ZNF264, PEX26,
ADAM32, KIF6, TCTN1, PLEKHD1, KPNA5, GLIPR1L2, ALPK1, CAPS, TPTEP1, ARID1B, FRRS1L, RP5-1000K24.2, MIPOL1, ZBTB8A, ZFP14, RP11-111M22.2, TIGD1, USHBP1, NAIP, IL12RB1, CFAP54, DYNAP, RASGRP3, TMEM192, ELMO1,
CATSPERG, RNFT2, LAIR1, RSKR, SFXN2, UNC13C, SHPRH, TMEM213, HTRA4, PPIP5K2, WHAMMP2, EFCAB11, A1BG, CRPPA, RABGAP1L, LINC02210, SZT2, ZNF154, TFPI, ZBTB20, SCAI, ZNF665, ZNF675, RDH16, AL023806.1,
FSIP2, ACSF3, COL28A1, NKAP, PUS7L, CCDC144A, LRIG2, ZNF430, ABCA9, SPIB, INTS6, ZNF674, ASPA, PDZD7, ZNF814, RPLP0P2, CD226, RP11-15G8.1, TLCD2, CYP1A2, ZNF19, POTEC, CRYBB2P1, KLB, SIGLEC10,
PHC3, RYR3, YIPF4, UNC80, AC008072.1, FBXL20, MORN3, EFCAB6, ARHGAP28, XKR9, STK33, TFAP4, EXOSC6, APOL4, ZNF788P, CYB5R4, GPR137C, IYD, ATF7IP2, DELEC1, SLC1A6, TMEM236, ZBTB37, DACT3, EPB41L4A
